# Thickened skin

Organism: Homo sapiens
Source: Human Phenotype Ontology gene annotations
Further genes annotated only to more specific terms: 358

Laminar thickening of skin.

Genes with this phenotype in their diseases (73):
- VPS33A (VPS33A core subunit of CORVET and HOPS complexes): mucopolysaccharidosis-plus syndrome (OMIM:617303); Mucopolysaccharidosis-like syndrome with congenital heart defects and hematopoietic disorders (ORPHA:505248, frequent)
- UROD (uroporphyrinogen decarboxylase): Hepatoerythropoietic porphyria (ORPHA:95159, occasional)
- AKT1 (AKT serine/threonine kinase 1): Proteus syndrome (ORPHA:744, very frequent)
- HPGD (15-hydroxyprostaglandin dehydrogenase): Pachydermoperiostosis (ORPHA:2796, very frequent)
- XPC (XPC complex subunit, DNA damage recognition and repair factor): Xeroderma pigmentosum (ORPHA:910, very frequent)
- COL1A1 (collagen type I alpha 1 chain): Dermatofibrosarcoma protuberans (ORPHA:31112, very frequent)
- PDGFRB (platelet derived growth factor receptor beta): acroosteolysis-keloid-like lesions-premature aging syndrome (OMIM:601812, 1/4)
- KIF11 (kinesin family member 11): Microcephaly-chorioretinopathy-lymphedema syndrome (ORPHA:2526, occasional)
- ATP7A (ATPase copper transporting alpha): Menkes disease (ORPHA:565, frequent)
- FBXO22 (F-box protein 22): Tayoun-Maawali syndrome (OMIM:621184, 2/15)
- AIP (AHR interacting HSP90 co-chaperone): Acromegaly (ORPHA:963, very frequent)
- ANTXR2 (ANTXR cell adhesion molecule 2): Infantile systemic hyalinosis (ORPHA:2176, very frequent); hyaline fibromatosis syndrome (OMIM:228600, 3/5)
- IL7R (interleukin 7 receptor): Omenn syndrome (ORPHA:39041, frequent)
- TYR (tyrosinase): Oculocutaneous albinism type 1A (ORPHA:79431, occasional); Oculocutaneous albinism type 1B (ORPHA:79434, occasional)
- GNPTAB (N-acetylglucosamine-1-phosphate transferase subunits alpha and beta): Mucolipidosis type II (ORPHA:576, very frequent); Mucolipidosis type III alpha/beta (ORPHA:423461, frequent); mucolipidosis type III, alpha/beta (OMIM:252600)
- PDGFB (platelet derived growth factor subunit B): Dermatofibrosarcoma protuberans (ORPHA:31112, very frequent)
- TUBB (tubulin beta class I): Multiple benign circumferential skin creases on limbs (ORPHA:2505, very frequent)
- PSMB10 (proteasome 20S subunit beta 10): Omenn syndrome (ORPHA:39041, frequent)
- PERP (p53 apoptosis effector related to PMP22): Mutilating palmoplantar keratoderma with periorificial keratotic plaques (ORPHA:659, very frequent)
- DPAGT1 (dolichyl-phosphate N-acetylglucosaminephosphotransferase 1): DPAGT1-CDG (ORPHA:86309, occasional)
- LARP7 (La ribonucleoprotein 7, transcriptional regulator): Alazami syndrome (ORPHA:319671, frequent)
- TTC7A (tetratricopeptide repeat domain 7A): Combined immunodeficiency-multiple intestinal atresia (ORPHA:436252, occasional)
- INSR (insulin receptor): Donohue syndrome (ORPHA:508, occasional)
- AK2 (adenylate kinase 2): reticular dysgenesis (OMIM:267500, 1/1)
- MMP2 (matrix metallopeptidase 2): multicentric osteolysis, nodulosis, and arthropathy (OMIM:259600)
- ARSB (arylsulfatase B): mucopolysaccharidosis type 6 (OMIM:253200, 26/28)
- IL2RG (interleukin 2 receptor subunit gamma): Omenn syndrome (ORPHA:39041, frequent)
- SMARCAD1 (SNF2 related chromatin remodeling ATPase with DExD box 1): Absence of fingerprints-congenital milia syndrome (ORPHA:1658, frequent)
- ADAMTSL2 (ADAMTS like 2): geleophysic dysplasia 1 (OMIM:231050, 10/15); Geleophysic dysplasia (ORPHA:2623, frequent)
- DCLRE1C (DNA cross-link repair 1C): Omenn syndrome (ORPHA:39041, frequent); Omenn syndrome (OMIM:603554)
- CHD7 (chromodomain helicase DNA binding protein 7): Omenn syndrome (ORPHA:39041, frequent)
- RAG1 (recombination activating 1): Omenn syndrome (ORPHA:39041, frequent); Omenn syndrome (OMIM:603554)
- GATA1 (GATA binding protein 1): Congenital erythropoietic porphyria (ORPHA:79277, frequent)
- ADA (adenosine deaminase): Omenn syndrome (ORPHA:39041, frequent)
- ERCC2 (ERCC excision repair 2, TFIIH core complex helicase subunit): Xeroderma pigmentosum (ORPHA:910, very frequent)
- NUDCD3 (NudC domain containing 3): Omenn syndrome (ORPHA:39041, frequent)
- DPP9 (dipeptidyl peptidase 9): hatipoglu immunodeficiency syndrome (OMIM:620331, 1/4)
- RYR1 (ryanodine receptor 1): Benign Samaritan congenital myopathy (ORPHA:324581, frequent)
- ERCC5 (ERCC excision repair 5, endonuclease): Xeroderma pigmentosum (ORPHA:910, very frequent)
- NF1 (neurofibromin 1): 17q11 microdeletion syndrome (ORPHA:97685, frequent)
- ADAMTS10 (ADAM metallopeptidase with thrombospondin type 1 motif 10): Weill-Marchesani syndrome (ORPHA:3449, frequent); Weill-Marchesani syndrome 1 (OMIM:277600)
- KCTD1 (potassium channel tetramerization domain containing 1): scalp-ear-nipple syndrome (OMIM:181270, 1/17)
- RAG2 (recombination activating 2): Omenn syndrome (ORPHA:39041, frequent); Omenn syndrome (OMIM:603554)
- NOTCH2 (notch receptor 2): Hajdu-Cheney syndrome (ORPHA:955, occasional)
- FBN1 (fibrillin 1): geleophysic dysplasia 2 (OMIM:614185); Weill-Marchesani syndrome 2, dominant (OMIM:608328); Stiff skin syndrome (ORPHA:2833, very frequent); 3 more
- GLB1 (galactosidase beta 1): GM1 gangliosidosis type 1 (ORPHA:79255, occasional)
- RMRP (RNA component of mitochondrial RNA processing endoribonuclease): Omenn syndrome (ORPHA:39041, frequent)
- TRPV3 (transient receptor potential cation channel subfamily V member 3): Mutilating palmoplantar keratoderma with periorificial keratotic plaques (ORPHA:659, very frequent)
- ADAMTS17 (ADAM metallopeptidase with thrombospondin type 1 motif 17): Weill-Marchesani syndrome (ORPHA:3449, frequent)
- LTBP3 (latent transforming growth factor beta binding protein 3): Geleophysic dysplasia (ORPHA:2623, frequent); geleophysic dysplasia 3 (OMIM:617809)
- SH3PXD2B (SH3 and PX domains 2B): Frank-Ter Haar syndrome (ORPHA:137834, very frequent)
- ECM1 (extracellular matrix protein 1): Lipoid proteinosis (ORPHA:530, very frequent); lipoid proteinosis (OMIM:247100, 2/10)
- SLCO2A1 (solute carrier organic anion transporter family member 2A1): hypertrophic osteoarthropathy, primary, autosomal recessive, 2 (OMIM:614441, 5/7); hypertrophic osteoarthropathy, primary, autosomal dominant (OMIM:167100, 2/2); Pachydermoperiostosis (ORPHA:2796, very frequent)
- CARD14 (caspase recruitment domain family member 14): Pityriasis rubra pilaris (ORPHA:2897, frequent)
- ATP2A2 (ATPase sarcoplasmic/endoplasmic reticulum Ca2+ transporting 2): Darier disease (ORPHA:218, frequent)
- TGM1 (transglutaminase 1): Bathing suit ichthyosis (ORPHA:100976, very frequent)
- XPA (XPA, DNA damage recognition and repair factor): Xeroderma pigmentosum (ORPHA:910, very frequent)
- ERCC3 (ERCC excision repair 3, TFIIH core complex helicase subunit): Xeroderma pigmentosum (ORPHA:910, very frequent)
- MAPRE2 (microtubule associated protein RP/EB family member 2): Multiple benign circumferential skin creases on limbs (ORPHA:2505, very frequent)
- DDB2 (damage specific DNA binding protein 2): Xeroderma pigmentosum (ORPHA:910, very frequent)
- LTBP2 (latent transforming growth factor beta binding protein 2): Weill-Marchesani syndrome (ORPHA:3449, frequent)
- UROS (uroporphyrinogen III synthase): congenital erythropoietic porphyria (OMIM:263700); Congenital erythropoietic porphyria (ORPHA:79277, frequent)
- PPOX (protoporphyrinogen oxidase): Variegate porphyria (ORPHA:79473, occasional)
- IDUA (alpha-L-iduronidase): Hurler-Scheie syndrome (OMIM:607015)
- SMAD4 (SMAD family member 4): Myhre syndrome (OMIM:139210, 19/21); Myhre syndrome (ORPHA:2588, frequent)
- PI4KA (phosphatidylinositol 4-kinase alpha): Combined immunodeficiency-multiple intestinal atresia (ORPHA:436252, occasional)
- LMNA (lamin A/C): restrictive dermopathy 2 (OMIM:619793, 2/2)
- GJB6 (gap junction protein beta 6): Hidrotic ectodermal dysplasia (ORPHA:189, occasional)
- KIT (KIT proto-oncogene, receptor tyrosine kinase): Cutaneous mastocytoma (ORPHA:79455, occasional)
- MBTPS2 (membrane bound transcription factor peptidase, site 2): Mutilating palmoplantar keratoderma with periorificial keratotic plaques (ORPHA:659, very frequent)
- SLC45A2 (solute carrier family 45 member 2): Oculocutaneous albinism type 4 (ORPHA:79435, frequent)
- GPR101 (G protein-coupled receptor 101): Acromegaly (ORPHA:963, very frequent)
- ERCC4 (ERCC excision repair 4, endonuclease catalytic subunit): Xeroderma pigmentosum (ORPHA:910, very frequent)

Identifier: HP:0001072
Synonyms: Pachydermia; Thick skin
Parent terms: is a Abnormal skin morphology
Child terms with annotated genes: Epidermal thickening (380); Sclerodactyly (5); Morphea (1); Scleroderma (12)
